Relations of Homo sapiens NAGS in curated interaction databases, through Pathway Commons

NAGS interacts with CCT2 (BioGRID) [PMID 33961781]; DDX39A (BioGRID) [PMID 32393512]; NME7 (BioGRID) [PMID 33961781]; SAV1 (BioGRID) [PMID 33961781]; TCP11L1 (BioGRID) [PMID 33961781]; TMEM39B (IntAct/HPRD) [PMID 16169070]; TUBA1A (BioGRID) [PMID 33961781]; TUSC2 (BioGRID) [PMID 33961781].